Organism: Danio rerio
Source: Alliance of Genome Resources disease annotations
Evidence codes: IEA electronic annotation

Associated genes (2):
- vps13a (vacuolar protein sorting 13 homolog A): implicated via orthology, IEA based on VPS13 (Sce)
- vps13c (vacuolar protein sorting 13 homolog C): implicated via orthology, IEA based on VPS13 (Sce)

Disease: Cohen syndrome
A syndrome characterized by facial dysmorphism, microcephaly, truncal obesity, impaired intellectual development, progressive retinopathy, and intermittent congenital neutropenia that has material basis in homozygous or compound heterozygous mutation in the VPS13B gene on chromosome 8q22.2.
Identifier: DOID:0111590
Synonyms: CHS1; COH; COH1; hypotonia, obesity, and prominent incisors; Norio syndrome; obesity-hypotonia syndrome
Parent terms: is a autosomal recessive disease; is a intellectual disability; is a microcephaly; is a myopia; is a syndrome; is a Muscle Hypotonia; is a Developmental Disabilities; is a obesity
